Organism: Homo sapiens
Source: DisGeNET, all sources
Class: Neoplastic Process

Score 0.1 to 0.3 (1):
SMARCB1

Score below 0.1, mostly text-mined (32):
- CD34 (CD34 molecule)
- EZH2 (enhancer of zeste 2 polycomb repressive complex 2 subunit)
- SMARCA1 (SNF2 related chromatin remodeling ATPase 1)
- CCND1 (cyclin D1)
- EGFR (epidermal growth factor receptor)
- FOSB (FosB proto-oncogene, AP-1 transcription factor subunit)
- MIR206 (microRNA 206)
- ALDH1A1 (aldehyde dehydrogenase 1 family member A1)
- FAS (Fas cell surface death receptor)
- FASLG (Fas ligand)
- CAPZB (capping actin protein of muscle Z-line subunit beta)
- ERG (ETS transcription factor ERG)
- EWSR1 (EWS RNA binding protein 1)
- GLI1 (GLI family zinc finger 1)
- IL2 (interleukin 2)
- CD99 (CD99 molecule (Xg blood group))
- MKI67 (marker of proliferation Ki-67)
- MMP2 (matrix metallopeptidase 2)
- NT5E (5'-nucleotidase ecto)
- PTEN (phosphatase and tensin homolog)
- REN (renin)
- TP53 (tumor protein p53)
- VIM (vimentin)
- HMGA2 (high mobility group AT-hook 2)
- HDAC9 (histone deacetylase 9)
- CIC (capicua transcriptional repressor)
- FXYD5 (FXYD domain containing ion transport regulator 5)
- MIB1 (MIB E3 ubiquitin protein ligase 1)
- CD109 (CD109 molecule)
- MIR193A (microRNA 193a)
- MIR671 (microRNA 671)
- MIR765 (microRNA 765)

Disease: Childhood Epithelioid Sarcoma
UMLS: C0279989
